Organism: Homo sapiens
Source: miEAA, miRTarBase mature

microRNAs (32):
hsa-miR-124-3p hsa-miR-1827 hsa-miR-188-5p hsa-miR-3145-5p hsa-miR-335-5p hsa-miR-3691-3p hsa-miR-3714 hsa-miR-3910 hsa-miR-3929 hsa-miR-4478 hsa-miR-4493 hsa-miR-4649-3p hsa-miR-4722-5p hsa-miR-4768-3p hsa-miR-4780 hsa-miR-485-5p hsa-miR-506-3p hsa-miR-5690 hsa-miR-5695 hsa-miR-605-3p hsa-miR-6126 hsa-miR-623 hsa-miR-640 hsa-miR-6780b-3p hsa-miR-6808-5p
hsa-miR-6866-3p hsa-miR-6884-5p hsa-miR-6893-5p hsa-miR-7160-5p hsa-miR-888-5p hsa-miR-93-3p hsa-miR-940

microRNA set: MRPL49
